Gene set: frontal
Species: Homo sapiens
Database: Harmonizome dataset GeneRIF Biological Term Annotations
Set type: biological term
Association: gene-biological term associations from literature-supported statements describing functions of genes
Measurement: association by literature curation

Genes (138):
- ABCD1 (ATP binding cassette subfamily D member 1)
- ADORA1 (adenosine A1 receptor)
- ADRA2A (adrenoceptor alpha 2A)
- ADRA2B (adrenoceptor alpha 2B)
- ALDH2 (aldehyde dehydrogenase 2 family member)
- APOE (apolipoprotein E)
- APP (amyloid beta precursor protein)
- ARC (activity regulated cytoskeleton associated protein)
- ATL1 (atlastin GTPase 1)
- BACE1 (beta-secretase 1)
- BAX (BCL2 associated X, apoptosis regulator)
- BCL2 (BCL2 apoptosis regulator)
- BDNF (brain derived neurotrophic factor)
- BSCL2 (BSCL2 lipid droplet biogenesis associated, seipin)
- C9orf72 (C9orf72-SMCR8 complex subunit)
- CAMK2A (calcium/calmodulin dependent protein kinase II alpha)
- CAMK2B (calcium/calmodulin dependent protein kinase II beta)
- CASP1 (caspase 1)
- CCL2 (C-C motif chemokine ligand 2)
- CHRFAM7A (CHRNA7 (exons 5-10) and FAM7A (exons A-E) fusion)
- CHRM2 (cholinergic receptor muscarinic 2)
- CHRNA2 (cholinergic receptor nicotinic alpha 2 subunit)
- CHRNA4 (cholinergic receptor nicotinic alpha 4 subunit)
- CHRNA5 (cholinergic receptor nicotinic alpha 5 subunit)
- CHRNB2 (cholinergic receptor nicotinic beta 2 subunit)
- CLU (clusterin)
- CNNM2 (cyclin and CBS domain divalent metal cation transport mediator 2)
- CNTNAP2 (contactin associated protein 2)
- COMT (catechol-O-methyltransferase)
- CRH (corticotropin releasing hormone)
- CRP (C-reactive protein)
- CYP19A1 (cytochrome P450 family 19 subfamily A member 1)
- CYP3A5 (cytochrome P450 family 3 subfamily A member 5)
- DAB1 (DAB adaptor protein 1)
- DAPK1 (death associated protein kinase 1)
- DBN1 (drebrin 1)
- DENND2B (DENN domain containing 2B)
- DEPDC5 (DEP domain containing 5, GATOR1 subcomplex subunit)
- DHCR24 (24-dehydrocholesterol reductase)
- DISC1 (DISC1 scaffold protein)
- DPYSL2 (dihydropyrimidinase like 2)
- DRD2 (dopamine receptor D2)
- DRD3 (dopamine receptor D3)
- DRD4 (dopamine receptor D4)
- DTNBP1 (dystrobrevin binding protein 1)
- EDAR (ectodysplasin A receptor)
- ESR1 (estrogen receptor 1)
- FKBP4 (FKBP prolyl isomerase 4)
- FKBP5 (FKBP prolyl isomerase 5)
- FTO (FTO alpha-ketoglutarate dependent dioxygenase)
- FXYD1 (FXYD domain containing ion transport regulator 1)
- GABRA1 (gamma-aminobutyric acid type A receptor subunit alpha1)
- GABRB2 (gamma-aminobutyric acid type A receptor subunit beta2)
- GABRB3 (gamma-aminobutyric acid type A receptor subunit beta3)
- GHRH (growth hormone releasing hormone)
- GRIN1 (glutamate ionotropic receptor NMDA type subunit 1)
- GRIN2B (glutamate ionotropic receptor NMDA type subunit 2B)
- GRIN3A (glutamate ionotropic receptor NMDA type subunit 3A)
- GRM1 (glutamate metabotropic receptor 1)
- GRM5 (glutamate metabotropic receptor 5)
- GSK3B (glycogen synthase kinase 3 beta)
- GSN (gelsolin)
- HCRT (hypocretin neuropeptide precursor)
- HSP90B1 (heat shock protein 90 beta family member 1)
- HSPA12A (heat shock protein family A (Hsp70) member 12A)
- HSPA5 (heat shock protein family A (Hsp70) member 5)
- HTR1A (5-hydroxytryptamine receptor 1A)
- HTR2A (5-hydroxytryptamine receptor 2A)
- HTR2A-AS1 (HTR2A antisense RNA 1)
- IDH1 (isocitrate dehydrogenase (NADP(+)) 1)
- IDH2 (isocitrate dehydrogenase (NADP(+)) 2)
- IL1B (interleukin 1 beta)
- IL1R1 (interleukin 1 receptor type 1)
- KCNJ6 (potassium inwardly rectifying channel subfamily J member 6)
- KMO (kynurenine 3-monooxygenase)
- LAMA1 (laminin subunit alpha 1)
- MACROH2A1 (macroH2A.1 histone)
- MAOA (monoamine oxidase A)
- MAPT (microtubule associated protein tau)
- MARCKS (myristoylated alanine rich protein kinase C substrate)
- MME (membrane metalloendopeptidase)
- MSX1 (msh homeobox 1)
- MSX2 (msh homeobox 2)
- MT-ND5 (mitochondrially encoded NADH dehydrogenase 5)
- MVP (major vault protein)
- MYBPC1 (myosin binding protein C1)
- MYD88 (MYD88 innate immune signal transduction adaptor)
- NES (nestin)
- NPC2 (NPC intracellular cholesterol transporter 2)
- NR3C1 (nuclear receptor subfamily 3 group C member 1)
- NRG1 (neuregulin 1)
- NTRK2 (neurotrophic receptor tyrosine kinase 2)
- OPA1 (OPA1 mitochondrial dynamin like GTPase)
- OXTR (oxytocin receptor)
- PARK7 (Parkinsonism associated deglycase)
- PCSK2 (proprotein convertase subtilisin/kexin type 2)
- PHB1 (prohibitin 1)
- PINK1 (PTEN induced kinase 1)
- PLAUR (plasminogen activator, urokinase receptor)
- PON1 (paraoxonase 1)
- PON2 (paraoxonase 2)
- PPP1R1B (protein phosphatase 1 regulatory inhibitor subunit 1B)
- PRDX1 (peroxiredoxin 1)
- PRDX2 (peroxiredoxin 2)
- PRDX3 (peroxiredoxin 3)
- PRDX6 (peroxiredoxin 6)
- PREP (prolyl endopeptidase)
- PRODH (proline dehydrogenase 1)
- PSEN1 (presenilin 1)
- PTGES3 (prostaglandin E synthase 3)
- PTGS2 (prostaglandin-endoperoxide synthase 2)
- PYY (peptide YY)
- RAB5A (RAB5A, member RAS oncogene family)
- RAB7A (RAB7A, member RAS oncogene family)
- RBM4 (RNA binding motif protein 4)
- RELN (reelin)
- RGS4 (regulator of G protein signaling 4)
- RTN4 (reticulon 4)
- SCN1A (sodium voltage-gated channel alpha subunit 1)
- SERPINI1 (serpin family I member 1)
- SLC30A10 (solute carrier family 30 member 10)
- SLC39A6 (solute carrier family 39 member 6)
- SLC6A3 (solute carrier family 6 member 3)
- SLC6A4 (solute carrier family 6 member 4)
- SNCA (synuclein alpha)
- SOD1 (superoxide dismutase 1)
- SOD2 (superoxide dismutase 2)
- SQSTM1 (sequestosome 1)
- STH (saitohin)
- SYP (synaptophysin)
- TAGLN3 (transgelin 3)
- TARDBP (TAR DNA binding protein)
- TFAP2A (transcription factor AP-2 alpha)
- TMED10 (transmembrane p24 trafficking protein 10)
- TP53 (tumor protein p53)
- TPH2 (tryptophan hydroxylase 2)
- TSC2 (TSC complex subunit 2)
- TTR (transthyretin)
